protein polymerization
Sus scrofa, Gene Ontology annotations

The process of creating protein polymers, compounds composed of a large number of component monomers; polymeric proteins may be made up of different or identical monomers. Polymerization occurs by the addition of extra monomers to an existing poly- or oligomeric protein.

Identifier: GO:0051258
Synonyms: protein polymer biosynthesis; protein polymer biosynthetic process; protein polymer formation
Parent terms: is a protein-containing complex assembly
Child terms with annotated genes: free ubiquitin chain polymerization (6); actin filament polymerization (18); intermediate filament polymerization (1); microtubule polymerization (25)
Aspect: biological process
Evidence codes: IEA electronic annotation

Genes annotated directly: involved in, IEA (11):
- CASQ1 (calsequestrin 1)
- CASQ2 (calsequestrin 2)
- CHMP2A (charged multivesicular body protein 2A)
- CHMP4A (charged multivesicular body protein 4A)
- DNM2 (dynamin 2)
- FGA (fibrinogen alpha chain)
- FGB (fibrinogen beta chain)
- FGG (fibrinogen gamma chain)
- GPX4 (glutathione peroxidase 4)
- MID1IP1 (MID1 interacting protein 1)
- ORC4 (origin recognition complex subunit 4)

Further genes annotated to more specific terms (50):
- A0A8D0NJI6
- AIF1 (allograft inflammatory factor 1)
- AKAP9 (A-kinase anchoring protein 9)
- ARPC2 (actin related protein 2/3 complex subunit 2)
- CATIP (ciliogenesis associated TTC17 interacting protein)
- CCDC57 (coiled-coil domain containing 57)
- CCDC66 (coiled-coil domain containing 66)
- CEP192 (centrosomal protein 192)
- CFAP100 (cilia and flagella associated protein 100)
- CKAP5 (cytoskeleton associated protein 5)
- CPAP (centrosome assembly and centriole elongation protein)
- DIAPH1 (diaphanous related formin 1)
- DIAPH2 (diaphanous related formin 2)
- DIAPH3 (diaphanous related formin 3)
- FAM3D (FAM3 metabolism regulating signaling molecule D)
- FHDC1 (FH2 domain containing 1)
- GSN (gelsolin)
- HDGFL3 (HDGF like 3)
- KRT5 (keratin 5)
- LMOD2 (leiomodin 2)
- MICALL2 (MICAL like 2)
- MSRB1 (methionine sulfoxide reductase B1)
- MSRB2 (methionine sulfoxide reductase B2)
- MZT1 (mitotic spindle organizing protein 1)
- NEDD1 (NEDD1 gamma-tubulin ring complex targeting factor)
- NIN (ninein)
- RNF135 (ring finger protein 135)
- SLAIN1 (SLAIN motif family member 1)
- SLAIN2 (SLAIN motif family member 2)
- SSNA1 (SS nuclear autoantigen 1)
- TPPP (tubulin polymerization promoting protein)
- TPPP2 (tubulin polymerization promoting protein family member 2)
- TPPP3 (tubulin polymerization promoting protein family member 3)
- TPX2 (TPX2 microtubule nucleation factor)
- TRIM32 (tripartite motif containing 32)
- TRIM6 (tripartite motif containing 6)
- TTC17 (tetratricopeptide repeat domain 17)
- TUBB1 (tubulin beta 1 class VI)
- TUBG2 (tubulin gamma 2)
- TUBGCP2 (tubulin gamma complex component 2)
- TUBGCP3 (tubulin gamma complex component 3)
- TUBGCP4 (tubulin gamma complex component 4)
- TUBGCP5 (tubulin gamma complex component 5)
- TUBGCP6 (tubulin gamma complex component 6)
- UBE2C (ubiquitin conjugating enzyme E2 C)
- UBE2K (ubiquitin conjugating enzyme E2 K)
- UBE2S (ubiquitin conjugating enzyme E2 S)
- VIL1 (villin 1)
- WAS (WASP actin nucleation promoting factor)
- WASHC3 (WASH complex subunit 3)
